Set: snx2
Organism: Homo sapiens
Source: Harmonizome dataset GeneRIF Biological Term Annotations
Set type: biological term
Association: gene-biological term associations from literature-supported statements describing functions of genes
Measurement: association by literature curation
sorting nexin 2. This gene belongs to the sorting nexin family whose members contain the phosphoinositide-binding phox (PX) domain. The encoded protein is a component of the retromer complex which plays a role in protein sorting in the endocytic pathway. This protein may form oligomeric complexes with other family members. Alternate splicing results in multiple transcript variants of this gene. Pseudogenes associated with this gene are located on chromosomes 1 and 7. [provided by RefSeq, May 2013] (NCBI Entrez Gene Database, 6643)

Genes (11):
- VPS29 (VPS29 retromer complex component)
- MET (MET proto-oncogene, receptor tyrosine kinase)
- VPS26A (VPS26 retromer complex component A)
- VPS35 (VPS35 retromer complex component)
- SNX4 (sorting nexin 4)
- PIK3C3 (phosphatidylinositol 3-kinase catalytic subunit type 3)
- DDX41 (DEAD-box helicase 41)
- KALRN (kalirin RhoGEF kinase)
- SNX2 (sorting nexin 2)
- SNX1 (sorting nexin 1)
- IGF2R (insulin like growth factor 2 receptor)
